# VA12

Organism: Caenorhabditis elegans
Source: Alliance of Genome Resources curated wild-type expression

Ventral cord motor neuron, innervates ventral body muscles, but also interneuron in preanal ganglion

Genes expressed here (38):
- ace-2 (Carboxylic ester hydrolase): (Nematoda Life Stage, in situ reporter) PMID:26705699
- acr-2 (Acetylcholine receptor subunit beta-type acr-2): (Nematoda Life Stage, in situ reporter) PMID:33378642
- avr-15 (Ig-like domain-containing protein;Neurotransmitter-gated ion-channel transmembrane domain-containing protein): (Nematoda Life Stage, in situ reporter) PMID:9312045
- bnc-1 (Basonuclin zinc finger protein homolog): (adult Ce, expression assay) PMID:28677525; (larva Ce, expression assay) PMID:28677525
- ceh-100 (Homeobox domain-containing protein): (L4 larva Ce, expression assay) PMID:32814896
- ceh-18 (Homeobox protein ceh-18;POU domain protein): (L4 larva Ce, in situ reporter) PMID:32814896
- ceh-20 (Homeobox protein ceh-20): (L4 larva Ce, expression assay) PMID:32814896
- ceh-21 (Homeobox protein ceh-21): (L4 larva Ce, in situ reporter) PMID:32814896
- ceh-30 (Homeobox protein ceh-30): (L4 larva Ce, in situ reporter) PMID:32814896
- ceh-38 (Homeobox protein ceh-38;One cut domain family member): (L4 larva Ce, in situ reporter) PMID:32814896
- ceh-39 (Homeobox protein ceh-39): (L4 larva Ce, in situ reporter) PMID:32814896
- ceh-41 (Homeobox domain-containing protein): (L4 larva Ce, in situ reporter) PMID:32814896
- ceh-44 (Homeobox protein cut-like ceh-44): (L4 larva Ce, expression assay) PMID:32814896
- ceh-48 (One cut domain family member): (L4 larva Ce, in situ reporter) PMID:32814896
- ceh-58 (Homeobox domain-containing protein): (L4 larva Ce, expression assay) PMID:32814896
- ceh-74 (Homeobox domain-containing protein): (L4 larva Ce, in situ reporter) PMID:32814896
- ceh-82 (Homeobox domain-containing protein): (L4 larva Ce, in situ reporter) PMID:32814896
- ceh-88 (Homeobox domain-containing protein): (L4 larva Ce, in situ reporter) PMID:32814896
- ceh-89 (Homeodomain-only protein): (L4 larva Ce, expression assay) PMID:32814896
- cho-1 (High-affinity choline transporter 1): (Nematoda Life Stage, in situ reporter) PMID:26705699
- cog-1 (Homeobox domain-containing protein): (L4 larva Ce, in situ reporter) PMID:32814896
- dbl-1 (Protein dbl-1): (Nematoda Life Stage, in situ reporter) PMID:9847238
- del-1 (Amiloride-sensitive sodium channel subunit alpha;Degenerin del-1): (Nematoda Life Stage, in situ reporter) PMID:28677525
- dkf-1 (Serine/threonine-protein kinase dkf-1): (Nematoda Life Stage, in situ reporter) PMID:16613841
- egl-5 (Homeobox protein egl-5): (Nematoda Life Stage, in situ reporter) PMID:35226663; (L4 larva Ce, in situ reporter) PMID:32814896
- exc-7 (RRM domain-containing protein): (newly molted young adult hermaphrodite Ce, expression assay) PMID:32550450
- flp-18 (SVPGVLRF-amide 3): (L3 larva Ce, in situ reporter) PMID:28677525; (adult Ce, in situ reporter) PMID:28677525; 3 more
- lin-41 (Protein lin-41): (Nematoda Life Stage, expression assay) PMID:35622497
- mec-3 (Mechanosensory protein 3): (L4 larva Ce, in situ reporter) PMID:32814896
- mig-13 (Abnormal cell migration protein 13): (L2 larva Ce, in situ reporter) PMID:28677525; (L3 larva Ce, in situ reporter) PMID:28677525; 1 more
- nmgp-1 (Neuronal Membrane GlycoProtein): (adult hermaphrodite Ce, in situ reporter) PMID:34816431
- nsy-7 (Transcription factor nsy-7): (L4 larva Ce, in situ reporter) PMID:32814896
- pag-3 (Zinc finger protein GFI1 homolog pag-3): (Nematoda Life Stage, immunohistochemistry) PMID:11923211; (Nematoda Life Stage, in situ reporter) PMID:9169852
- unc-17 (Vesicular acetylcholine transporter unc-17): (Nematoda Life Stage, in situ reporter) PMID:26705699
- unc-4 (Homeobox protein unc-4): (L4 larva Ce, expression assay) PMID:32814896
- unc-6 (Netrin unc-6): (Nematoda Life Stage, in situ reporter) PMID:8562088
- unc-62 (Homeobox protein unc-62): (L4 larva Ce, in situ reporter) PMID:32814896
- zfh-2 (Zinc Finger and Homeobox;Zinc finger homeobox protein 4;Zinc finger protein): (L4 larva Ce, expression assay) PMID:32814896

Identifier: WBbt:0004645
Parent terms: is a VA neuron; is a preanal ganglion neuron
